microRNA set: regulation of ARF protein signal transduction
Species: Homo sapiens
Database: miEAA, miRPathDB GO Biological process mature

microRNAs (1):
- hsa-miR-424-3p
